# GOBP_ESTABLISHMENT_OF_PROTEIN_LOCALIZATION

Organism: Mus musculus
Source: MSigDB 2026.2.Mm, GO biological process

establishment of protein localization

Members (1526):
Vps53, Trp53, Maip1, Arl6, Sec61b, Copb2, Timm22, Dnaja1, Cep131, Clip3, Syk, Pot1a, Mief2, Unc13b, Lpar1, Nacad, Scg5, Cmtm6, Acd, Tmed4, Unc93b1, Exoc6, Rab11fip3, Sort1, Ifng,
Srp54c, Pcnt, Ndfip2, Amn, Fabp1, Mlph, Macroh2a2, Ipo4, Chp2, Nr0b2, G6pc2, Zdhhc12, Vps4a, Pdzd7, Cttn, Golga7b, Bloc1s6, Wwp2, Edem1, Nr1h2, Syndig1, Pex6, Srp14, Pparg, Vps16,
Snx10, Ap4b1, Lonp2, Rhbdd1, Atg7, Mmgt2, Trim50, Hnf1a, Snord33, Mup4, Mtch2, Rab27b, Rabl2, Ap3s2, Srp72, Dph3, B3glct, Spidr, Mapk14, Scamp5, Insig1, 2700049A03Rik, Mup3, Rest, Snap25,
Shh, Rhbdd3, Rilpl2, Mpc2, Naca, Chchd4, Kif20b, Cavin1, E2f3, Grin3b, Rn7s6, Pikfyve, Slc18a2, Clstn3, Sec23a, Rbm22, Mlxipl, Ranbp3, Hspa5, Gip, Fam76b, Rsad2, Ahcyl1, Chga, Cdh1,
Snx27, Usp17le, Ttn, Timm9, Prr5l, Kcnk16, Smurf1, Sar1b, Tomm20, Hgs, Optn, Nup214, Myh10, Afm, Hsp90b1, Kcnn4, Os9, Syt7, Ensa, Creld2, Pam16, Napb, Pttg1ip2, Uqcc2, Tomm70a,
Cacng2, Kpna6, Yod1, Tcaf3, Sirt3, Nup133, Stk4, Olfm2, Tardbp, Uevld, Sncg, Inhbb, Kif1a, Braf, Gpr68, Pola2, Romo1, Fkbp1b, Ankrd13c, A1cf, Pgrmc1, Map4k4, Rab3gap1, Ccl2, Chmp2a,
Clip1, Tek, Rab4a, Mavs, Arhgap1, Tram1l1, Ndp, Unc119b, Mir130a, Wrap53, Ncoa6, Hadh, Appbp2, Krt20, Slc4a8, Drd1, Hpca, Ipo13, Myo6, Gcg, Fam53b, Tgfb3, Arf2, Npm1, Snx11,
Tlr2, Ap1m2, Pcm1, Idh2, Spdya, Bag3, Ripor2, Prf1, Rffl, Nfkbiz, Ccdc85c, Tmco1, Ywhaq, Cdc42, Pan3, Cyp51, Rep15, Mmp13, Pex1, Vps52, Agtr1a, Fkrp, Vps28, Tmed5, Arl14,
Egfr, Stk3, Vps18, Gripap1, Cox18, Ap2a2, Mia3, Rab11fip5, Raf1, Atp6ap1, Bcap31, Nup62cl, Tmed1, Cdk16, Ywhah, Hmgcr, Adora2a, Guk1, Snx8, Ice1, Vps11, Ptger3, Ufm1, Mtnr1b, Lrp2,
Srp54a, Rasl2-9, Trpm4, Atg9b, Snord34, Epb41l5, Psap, Akap4, Tomm7, Gbp4, Rims1, Snap47, Rab3gap2, Cpt1a, Arl4c, Itgb1, Rrbp1, Kat5, Ppid, Tango2, Cep120, Lmna, Nek7, Wbp2, Tbc1d1,
Clstn1, Stxbp4, Plk1, Acvr1c, Rab5c, Vps26a, Nrxn1, Arl1, Ruvbl2, Ccdc65, Kpna7, Arrb1, Ep300, Grip1, Arfip1, Man1a, Phip, Crlf1, Tnpo3, Stx16, Hnf1b, Gpn1, Unc119, Angpt1, Ywhab,
Brca1, Flna, Sucnr1, Lrrk2, Trpm2, Zfp827, Crhr2, Akt1, Timm10, Snx4, Sh3kbp1, Rab14, Kcnj8, Tmem258, Camsap3, Pkia, Pofut4, Agtr2, Rab19, Tspan10, Rph3a, Agap3, Rfx6, Hdac1, Ube2g2,
Nsg1, Appl2, Rhod, Stx1a, Grin2a, Tomm34, Ramp3, Cdk5r1, Camp, Exoc7, Neurod1, Scfd2, Apbb3, Ctsd, Ramp1, Gbp5, Cacnb1, Prpf4b, Rab20, Steap3, Hnf4a, Cd24a, Rab18, Bglap2, Ppia,
Wdr44, Tmem129, Picalm, Pot1b, Rab17, Nsf, Ccl5, Exoc4, Ucn3, Wdr11, Sys1, Ptprn2, Il12a, Drd3, Tomm22, Lrp5, Pex26, Slc2a2, Cgnl1, Golph3, Fam170a, Peg12, Syt13, F2r, Fga,
Arfgap3, Adgrv1, Kpnb1, Dlg2, Hinfp, Chrm1, Duoxa2, Myo1c, Hsp90aa1, Srp68, P3h1, Zdhhc18, Sel1l, Rd3, Reep1, Notch1, Rtp1, Tcirg1, Slc9b2, Ramp2, Crh, Sptbn1, Hdac6, Ranbp2, Rabggtb,
Sytl3, Lmtk2, Agrn, Tram1, Cabp1, Nabp2, Hsp90ab1, Nsd2, Gckr, Cln3, Ric1, Nnat, Ndfip1, Frat2, Washc1, Mdfic, Sec61a1, Cav1, Hpse, Kcne1, Jup, Hemgn, Kcnj11, Nr4a1, Hif1a,
Psen1, Hspa8, Sirt7, Mon2, Ncf1, Prkcd, Mlc1, Ikzf1, Micall1, Ap3b1, Vamp3, Selenos, Xpo6, Lrrc8a, Pkd1, Krt18, Npff, Nup54, Xpo1, Ift46, Park7, Hcls1, Slc30a8, Neto1, Arhgef5,
Chmp1b, Slc25a22, Tamalin, Rap1gds1, Sumo1, Lrrc32, Slc7a11, Dgat1, Kcnq3, Tiam1, Adar, Septin8, Snap23, Kcnq1, Lhcgr, Atp2c1, Traf3ip2, Sri, Rab43, Tbk1, Lrwd1, Kif14, Ndel1, Rcc2, Tgfb2,
Epha5, Myo7a, Fbxo30, Tmem97, Ssr3, Arhgap44, Adipoq, Dusp21, Rab5if, Dnajc19, Htt, Cib1, Nup85, Cep295, Gprc6a, Gipr, Emc10, Arl5c, Napg, Copb1, Src, Stxbp5l, Cbln1, Cck, Gm24576,
Cep192, Rapsn, Bloc1s2, Pdx1, Hmgn3, Ppard, Ptgs2, Zdhhc15, Kif13a, Faf2, Rab10, Wdr72, Ap1s1, Nos2, Chp1, Neurl1b, Arxes2, Nagpa, Myh9, Tmem132a, Nos1, Tmed3, Ptpn1, Fndc1, Nbr1,
Golga7, Tnf, Nup98, Arrdc4, Fyn, Dnm1l, Wls, Chml, Cog3, Ap3s1, Sec24d, Brsk2, Pex16, Idua, Drd2, Ifi27, Lyplal1, Zic1, Tm7sf3, Whrn, Rangap1, Sco1, Prkaca, Snord35a, Rab6a,
Cplx1, Snx21, Macroh2a1, Negr1, Oxa1l, Xpot, Snx3, Serp1, Uggt1, Comp, Oga, Cga, Msr1, Ndufaf2, Pck1, Emc1, Hcfc1, Ipo5, Ing1, Gpr119, Get1, Kpna4, Gja1, Syt1, Bbs1,
Cask, Umod, Fam3b, Bloc1s3, Snx12, Zfand2a, Pex14, Ank3, Mal, Hyal2, Pex10, Rhbdf1, Lepr, Sox4, Stxbp3, Afdn, Ergic3, Snx6, Stx8, Ran, Srpra, Per2, Fshr, Emc8, Ubr5,
Apod, Oprm1, Isl1, Arf5, Stam, Ins2, Rab31, Cd2ap, Vps26b, Il12b, Pex19, Prkn, Ahi1, Arl11, Pik3c3, Syne3, Copz1, Ang5, Pex39, Mtx2, Dnajc27, Tfap2b, Gpihbp1, Inpp5k, Vti1a,
Myom1, Vsnl1, Arf6, Cdk5, Exph5, Mmp12, Hps6, Lin7a, Rab11fip2, Tvp23b, Gsdmd, Pik3r1, Hap1, Rac1, Csk, Sec23b, Arrdc1, Mup11, Ankle1, Cacng3, Gpld1, Vegfc, Pfkfb2, Stx11, Pde3b,
Lsr, Ncln, Dlg3, Sec61g, Tomm20l, Bcl3, Mrgpre, Chmp2b, Gper1, Fam91a1, Jak2, Ghrl, Adora1, Nsg2, Ffar1, Rpain, Ang, Sytl2, Arl5b, Irgm1, Clock, Erbin, Vps51, Akap3, Hikeshi,
Nup62, Six3, Midn, Scrib, Emd, Trex1, Lman2l, Ccdc47, Pex13, Apbb1, Adam11, Kcnj6, Ywhag, Camk2n1, Uaca, Sytl5, Klf7, Terf1, Mbtps1, Rabl3, Cltc, Phaf1, Syvn1, Ier3ip1, Pkdcc,
Tmem167, Gorasp2, Nr1d1, Mia2, Herpud1, Nomo1, Arf3, Chmp1b2, Cntn2, H2-DMa, Pck2, Nr1h3, Mbtps2, Arl6ip1, Mtnr1a, Uts2, Dennd10, Stx12, Rdx, Ap4e1, Nbea, Sergef, Spg11, Ptp4a3, Ube2q1,
Mir208b, Med1, Vps33a, Arl5a, Dnajc15, Prkd1, Mtx3, Cltb, Timm21, Ap1g2, Gorasp1, Vip, Kpna1, Ranbp17, Surf4, Mup5, Vps45, Lamp3, Grk3, Parp1, Zpr1, Jagn1, Ush2a, Hfe, Hm629797,
Pom121, Ppp3cb, Ap3b2, Adcy8, Strada, Syngr2, Nos3, Ogt, Mapk8ip3, Gapvd1, Tmed10, Grpel1, Slc16a1, Uso1, Rftn1, Lrrc7, Ehd1, Ywhae, Npnt, Mup1, Ist1, Cdk1, Ift22, Ddx5, Ang6,
Gga3, Ap4s1, Copg1, Heatr3, Ucp2, Gpr39, Slc25a12, Sp100, Trarg1, Dusp18, Elavl1, Syt9, Slc8b1, Cckar, Zdhhc23, Snapin, Erlec1, Fam53c, Zdhhc7, Timm44, Pde1c, Abcg1, Usp7, Lep, Moap1,
Rufy3, Sirt4, Capn10, Kcnq2, Tsg101, Cchcr1, Foxo1, Clta, Tent2, Calr, Zfand1, Ipo9, Alox5, Ufd1, C1qtnf3, Sec63, Macf1, Mcc, Oaz3, Snx19, Vps54, Pml, Pik3r2, Mc4r, Stx17,
Tomm40l, Tlr4, Fgf9, Sytl4, Pclo, Ptpn11, Sidt2, Tmed6, Gbp2, Kif13b, Nploc4, Comt, Nadk, Eipr1, Mmgt1, Colq, Cep290, Igtp, Hnrnpm, Rab11b, Ift122, Pex5l, Rab34, Nfkbia, Pex5,
Snx2, Tram2, Appl1, Drd4, Epm2a, H13, Rab26, Rab29, Lims1, Pard3, Gdpd2, Dmap1, Chrd, Pafah1b1, B2m, Gusb, Gria2, Rab11a, Vps37a, Adig, Scfd1, Stradb, Rab24, Psen2, Mup2,
Pdzk1, Ranbp3l, Cd68, Foxa2, Scamp2, Armh3, Spcs3, Blzf1, Hspa9, Mtch1, Reep2, Piwil4, Tlk1, Tmed11, C1qtnf5, Ryr2, B3gat3, Fam3d, Hspb1, H1f5, Cacng4, Akt2, Kcnip3, Apob, Ap4m1,
Exoc6b, Syngr1, Trim37, Ildr2, Ang4, Ei24, Blk, Cyb5r4, Pfkfb1, Mir410, Gnas, Dzip1, Calcrl, Tuba1a, Hspa4, Vps37c, Bax, Tango6, Nkx6-1, Mir200a, Nup88, Xpo7, Frmpd1, Cwh43, Ins1,
Baiap3, Lamp1, Selenok, Trim23, Zfyve16, Cse1l, Gga1, Ctcfl, Rab5b, Kif5c, Fermt1, Tmem126a, Mtx1, Adam9, Wipf1, Ate1, Rab38, Arl4d, Uhmk1, Akirin2, Nup50, Get3, Grip2, Sec24b, Vps37b,
Zdhhc19, Tnfaip3, Dyrk1a, Cpap, Bcap29, Bcs1l, Caps2, Gdi1, Hps1, Fgb, Doc2b, Elmod3, Lcp1, Anp32b, Rab6b, Tcaf2, Stx4a, Rab13, Mief1, Rhbdf2, Vps37d, Tomm40, Ctdspl2, Pttg1ip, Irs2,
Frmd4a, Pex2, Arl4a, Zbed6, Pfkm, Fam53a, Cbl, Arl6ip5, Neurl3, Hras, Mttp, Sh3tc2, Plek, Clu, Mpdz, Prkcq, Ipo8, Nectin3, Vps36, Siglech, Tnpo2, Zdhhc21, Ranbp6, Sorcs2, Svip,
Ltbp1, Bsg, Nup93, Vps25, Arf4, Nup188, Eny2, Abca1, Copz2, Pex7, Rab11fip1, Nedd4, Nxt1, Slc1a1, Abcc8, Snord32a, Rbm4, Adra2a, Emc7, Grik2, Filip1l, Ppt1, Csrp3, Gsk3b, Lrp1,
Smad2, B4galnt2, Rab32, Scamp1, Zdhhc20, Nipbl, Plekha1, Osbp, Yif1b, Ift27, Ap2b1, Rtp3, Mon1b, Anxa1, Rptor, Dag1, Mapk1, Kif3a, Stx1b, Copg2, Cog7, Tfrc, Lamp2, Snx30, Vps26c,
Zfand2b, Prickle1, Zdhhc6, Ipo7, Sorl1, Derl2, Sytl1, Gga2, Ppp1r3c, Ang2, Elfn1, Tomt, Akap1, Mon1a, Trim28, Sfn, Ptprn, Stxbp1, Bid, Rab23, Cd38, Eps15, Agt, Trpm5, Cubn,
Mfsd8, Snx5, Tmed7, Acsl4, Ptpmt1, Casr, Rab2a, Tnpo1, Ap2m1, Nf1, Zdhhc14, Il33, Vamp5, Pick1, Adtrp, Oxct1, Cnst, Afg2b, M6pr, Itgam, Il1b, Ptpn14, Or51e2, Sirt1, Zdhhc24,
Ap2a1, Gnptab, Rab21, Pex12, Gm24105, Kif5b, Snx1, Cd36, Il13, Svbp, Mafa, Gnaz, C1qtnf4, Scamp3, Mapk10, Sybu, Tsc2, Trak2, Abra, Arf1, Aqp11, Dynlt1b, Srp9, Sgta, Atad1,
Egf, Arfrp1, Nup160, Snx9, App, Fto, Cdkn2a, Syt4, Phb2, Glud1, Tcaf1, Snap91, Pde4c, Abat, Rack1, Vipas39, Pkig, Xbp1, Grpel2, Lmf1, Sar1a, Trem2, Napa, Pim3, Ap1b1,
Zdhhc1, Efcab7, Porcn, Aacs, Timm50, Vldlr, Ptger4, Arl8b, Stxbp2, Asph, Zdhhc11, Coro2b, Rab8a, Hcar2, Atg14, Kpna3, Caml, Ift20, Sec13, Madd, Bard1, Cd74, Vps33b, Eif4enif1, Fgg,
Spcs1, Selenot, Nlrp3, Tmed9, Zdhhc3, Trip11, Hps4, Bag6, Phldb2, Acsl3, Bmp4, Gpn3, Gas6, Cct6a, Prkce, Camk4, Rtp4, Tacr2, Chmp3, Cplx3, Arpc2, Nolc1, Zfand6, Ripor1, Pcsk1,
Nup107, Camk1, Arl8a, Ect2, Cenpf, Snx20, Usp9x, Tmed2, Ap3d1, Gpr27, Snx13, Apoc3, Ppp3r1, Golph3l, Npc1, Nmur1, Dnm2, Ccdc186, Bmal1, Stx7, Prnp, Synj2bp, Mylk, Stx2, Kif3b,
Sacm1l, Spcs2, Ooep, Mtcl1, Tmem147, Srrm3, Apoe, Desi1, Rufy1, Hdac3, Slc12a2, Txnip, Tfr2, Ywhaz, Vcp, Nmu, Gli3, Bcr, Ghsr, Nfatc3, Copa, Ap3m2, Cemip, Tenm1, Il1a,
Ubac2, Zc3h12a, Rab22a, Lyset, Apba1, Elfn2, Laptm5, Edem2, Bbs2, Sprn, Six2, Kpna2, Stx6, Rxra, Cacnb3, Pdcd6, Rcn3, Rab1b, Fam3a, Derl3, Akap5, Tmco6, Casp1, Commd1, Srebf1,
Slu7, Trak1, Lin7b, Cry2, Vamp4, Apoc2, Stat3, Brca2, Ccn3, Vti1b, Tspan17, Rab27a, Stx19, Tgfb1, Glul, Sstr5, Egr2, Lypla1, Dmtn, Ifnb1, Aldoa, Sgtb, Derl1, Chm, Tunar,
Wdpcp, Rab8b, Gdi2, Frat1, Zdhhc22, Ngfr, Marcks, Rab3ip, Klc1, Timm17b, Gphn, Myo18a, Tert, Erbb2, Myo5a, Wdr83os, Ncoa4, Zdhhc4, Ppm1f, Vps39, Il10ra, Sec24a, Ddx56, Psmd9, Vgf,
Nlgn2, Rab7, Txn1, Wnk1, Kif5a, Fras1, Snupn, Sqstm1, Cdcp1, Cfl1, Actr3, Stom, Neo1, Myo5c, Tpr, Erp29, Vps13a, Rbp4, Plk3, Rabgef1, Csprs, Tbc1d13, Arfip2, Adcyap1, Cela2a,
Abca12, Nedd1, Dtnbp1, Rab3a, Arxes1, Cartpt, Myt1, Smyd3, Uty, Atf2, Cenpe, Acvr2b, Tgs1, Samm50, Trpa1, Glp1r, Irs1, Ubl4a, Ap2s1, Dctn1, Spag17, Pex3, Foxk2, Ubr4, Snx16,
Folr2, Stx5a, Rph3al, Srprb, Elmod1, Dnlz, Ppp3ca, Pard6a, Smo, Scarb2, Cacna1e, P2rx7, Pom121l2, Rilpl1, Ap1g1, C2cd2l, Vps35, Lyst, Cep135, Rims2, Get4, Pde8b, Igf2r, Myo1b, Tgfbrap1,
Gcc2, Folr1, Rap2a, Epb41l1, Ppm1a, Pofut3, Lrsam1, Kcmf1, Golga4, Sirt6, Becn1, Timm17a, Mdm2, Gnao1, Xpo5, Hacl1, Emc3, Sec61a2, Rtp2, Tnfrsf1a, Map1a, Nr1h4, Mcu, Lin7c, Srp19,
Dlg4, Nlgn1, Rhob, Trh, Glrx, 1700009N14Rik, Ube2j1, Il6, Irgm2, Sec62, Rab1a, Nup155, Gm49336, Gipc1, Apobec1, Cdkn1a, Nucb1, Scamp4, Zdhhc2, Tcf7l2, 5730455P16Rik, Gfap, Ipo11, Pla2g6, Snf8,
Nutf2, Itgb1bp1, Tcp1, Il1rn, Rpl11, Ap1s3, Vhl, Atp13a1, Sec24c, Cbln4, Vamp2, Emc9, Col1a1, Carmil2, Vmp1, Efna5, Myo5b, Rtn2, Oaz2, Emc4, Ptpn22, Mecp2, Aldh7a1, C1qtnf12, Duoxa1,
Cpe, Gja5, Rapgef3, Insig2, Ap3m1, Stx18, Cd200, Hmga1, Ptpn23, Ptpn5, Zdhhc17, Adcy5, Xpo4, Tmem181a, Emc2, Vps41, Lamp5, F2rl1, Vps8, Ktn1, Oaz1, Caly, Dynll1, Cep55, Cog2,
Igf1, Kcnb1, C2cd5, Cacna1d, Vamp8, Cacna1c, Nup153, Stx3, Pak1, Myrip, Rapgef4, Ap1m1, Prkcz, Atp13a2, Rab5a, Pfkl, Ap1s2, Pik3r4, Snx18, Rfx3, Aspscr1, Anxa5, Cd3g, Gck, Snx33,
Zfp384, Snx7, Emc6, Cnr1, Cacna2d1, Bad, Dnajc1, Aup1, Rab28, Ednrb, Srcin1, Ankrd1, Zdhhc9, Camk2a, Nlrp6, Chmp1a, Mllt6, Timm23, Nup35, Coro1c, Birc5, Large1, Itga8, Prepl, Pdcd10,
Fshb

Exact source: GO:0045184
